GOBP_UBIQUITIN_DEPENDENT_ENDOCYTOSIS
Mus musculus, MSigDB 2026.2.Mm, GO biological process

ubiquitin-dependent endocytosis

Exact source: GO:0070086

Members (10):
- Cbl (Cbl proto-oncogene)
- Ndp (Norrie disease (pseudoglioma) (human))
- Lrsam1 (leucine rich repeat and sterile alpha motif containing 1)
- Sh3kbp1 (SH3-domain kinase binding protein 1)
- Tsg101 (tumor susceptibility gene 101)
- Vps28 (vacuolar protein sorting 28)
- Neurl1b (neuralized E3 ubiquitin protein ligase 1B)
- Il10ra (interleukin 10 receptor, alpha)
- Eps15 (EGFR pathway substrate 15)
- Neurl3 (neuralized E3 ubiquitin protein ligase 3)
